# calcium ion transport into cytosol

Organism: Homo sapiens
Source: Harmonizome dataset GO Biological Process Annotations
Set type: biological process
Association: gene-biological process associations from curated gene annotations
Measurement: association by literature curation

The directed movement of calcium ions (Ca2+) into the cytosol. (Gene Ontology, GO_0060402)

Genes (44):
- ADRA1A (adrenoceptor alpha 1A)
- ATP2B4 (ATPase plasma membrane Ca2+ transporting 4)
- CACNA1C (calcium voltage-gated channel subunit alpha1 C)
- CCL19 (C-C motif chemokine ligand 19)
- CCL21 (C-C motif chemokine ligand 21)
- CCL3 (C-C motif chemokine ligand 3)
- CCR5 (C-C motif chemokine receptor 5)
- CCR7 (C-C motif chemokine receptor 7)
- CHERP (calcium homeostasis endoplasmic reticulum protein)
- DDIT3 (DNA damage inducible transcript 3)
- DRD2 (dopamine receptor D2)
- ERO1A (endoplasmic reticulum oxidoreductase 1 alpha)
- F2R (coagulation factor II thrombin receptor)
- FGF2 (fibroblast growth factor 2)
- FKBP1A (FKBP prolyl isomerase 1A)
- FKBP1B (FKBP prolyl isomerase 1B)
- HTR2A (5-hydroxytryptamine receptor 2A)
- HTR2B (5-hydroxytryptamine receptor 2B)
- HTR2C (5-hydroxytryptamine receptor 2C)
- IBTK (inhibitor of Bruton tyrosine kinase)
- ITPR1 (inositol 1,4,5-trisphosphate receptor type 1)
- ITPR3 (inositol 1,4,5-trisphosphate receptor type 3)
- JPH1 (junctophilin 1)
- JPH2 (junctophilin 2)
- JPH3 (junctophilin 3)
- JPH4 (junctophilin 4)
- LCK (LCK proto-oncogene, Src family tyrosine kinase)
- MCOLN1 (mucolipin TRP cation channel 1)
- NOL3 (nucleolar protein 3)
- P2RX7 (purinergic receptor P2X 7)
- PKD2 (polycystin 2, transient receptor potential cation channel)
- PLCG2 (phospholipase C gamma 2)
- PRKCE (protein kinase C epsilon)
- PTPRC (protein tyrosine phosphatase receptor type C)
- RYR1 (ryanodine receptor 1)
- RYR2 (ryanodine receptor 2)
- SLC8A1 (solute carrier family 8 member A1)
- SLC8A3 (solute carrier family 8 member A3)
- TPCN2 (two pore segment channel 2)
- TRDN (triadin)
- TRPM1 (transient receptor potential cation channel subfamily M member 1)
- TRPV5 (transient receptor potential cation channel subfamily V member 5)
- XCL1 (X-C motif chemokine ligand 1)
- XCR1 (X-C motif chemokine receptor 1)

Link: http://amigo.geneontology.org/amigo/term/GO:0060402
